Organism: Homo sapiens
Source: Harmonizome dataset Phosphosite Textmining Biological Term Annotations
Set type: biological term
Association: protein-biological term associations by occurrence of biological term in abstracts of publications describing phosphosite on protein
Measurement: association by text-mining

Genes (270):
NTRK2, GATA4, NBN, SOX9, NCOA2, ADCY2, HTT, ABI1, MAPK8, TRPC3, CHUK, FOXO3, SCN5A, KEAP1, PFN1, RGS5, CTNNB1, SHC1, PML, TPM1, RELA, BRCA1, WASF3, CFL1, IRS1,
BCR, FXYD1, TPD52, JUN, MAP2K1, RBBP8, STX1A, SMAD2, PRKCB, MET, PRKCE, CDC25C, PPP1CA, RPA2, CACNG2, PEA15, NRIP1, AURKB, NDRG1, H1-1, STAT5A, CREB1, DCK, PPP1R14B, AQP5,
SLC12A1, RPS6, XRCC5, RPS6KB1, SPI1, LATS2, IGF1R, VAV1, TSC2, NR3C1, MIP, CDKN1B, BLVRA, MSN, WEE1, PTK2B, DGKA, H3-3A, CAMK4, BCL10, SCN8A, MAPKAPK2, DSN1, IKBKB, DLG4,
WASF2, USP4, CSF1R, BID, AKT1S1, KRT8, PRKDC, H3C1, VIM, KCNJ4, TRPC6, ITGB3, SYN1, GSK3A, RANGAP1, TNNI3, KRT20, SRC, RPS6KA5, SNCA, H2AX, RUNX1, HCN4, SLC9A1, CPEB1,
TTN, AKT1, APP, PRKCA, LRP2, PXN, AQP2, CAMK2A, PGAP3, EGFR, TP53, FLT3, ALOX5, MAP3K3, NOS3, EEF1B2, AR, OPRD1, CDK9, PDPK1, CTNND2, CDK1, ATM, KNL1, RYR2,
PRKAA2, TBC1D4, DPYSL2, TJP2, SFPQ, KCNK3, RPS6KA1, NR1H4, OCLN, ORC2, ATP1A1, TNK2, PRKD2, UGT2B7, SMARCAL1, G6PD, FOXO4, ERBB3, PRKACA, CNN3, ATIC, RBX1, STAT3, GAP43, PRDX6,
CDK5R1, TFEB, PCBP1, PTTG1IP, GAB2, MAP3K2, RGS9, TP63, STAT1, PEBP1, SF3B1, PTK2, ASIC1, FOXG1, MAPK14, GABRG2, CORO1A, EIF4EBP1, SCNN1B, RUNX2, ACACA, PPARG, RAF1, SLC6A3, MAP2K4,
XRCC6, LRRK2, NFKBIA, RPS6KA3, DYNC1I2, ABL1, PRKAB1, CLSPN, PPP1R12A, FOXO1, ERBB2, PPP1R14A, SRSF1, PFKFB2, CRYAB, EIF3F, KCNA5, ARFGEF1, KCNN1, GATA1, MAPK1, HTR1B, CHEK1, BACH1, NR1I2,
RASSF1, RANBP3, GDPD5, BAD, PRKCZ, MCM2, CDKN1A, MAP3K7, LIMK1, CDCA8, GSK3B, SMC1A, PLN, RET, CHEK2, NOS1, HRAS, FLI1, TCAP, OPRM1, CEBPE, MSX2, HDAC7, AMPH, TOP2A,
MAPK9, RIPK1, AURKA, MYBBP1A, MLXIPL, KCNJ2, GJA1, NF2, SIRT1, MYL12B, MTOR, RIPK2, TFAP2A, NUCLEOLIN, NKX3-1, SCNN1G, SCN2A, SGK1, CASP9, EEF1D, TOPBP1, BCAR1, SPRED2, CACNA1C, CD163L1,
PTEN, PRKAA1, PRKD1, CRKL, KRT18, RB1, MAPK3, TACC3, CUL3, EP300, CLDN16, POLR2A, SLC25A4, DSTN, KCND3, CAD, VASP, MAPT, PLK1, PPP1R16B

Gene list: protein-kinase-inhibitors
